Organism: Homo sapiens
Source: miEAA, NPInter mature

microRNAs (25):
- hsa-miR-127-3p
- hsa-miR-130a-3p
- hsa-miR-181b-5p
- hsa-miR-181d-5p
- hsa-miR-188-3p
- hsa-miR-204-5p
- hsa-miR-211-5p
- hsa-miR-2276-3p
- hsa-miR-23a-3p
- hsa-miR-23b-3p
- hsa-miR-29b-2-5p
- hsa-miR-330-3p
- hsa-miR-450b-3p
- hsa-miR-494-3p
- hsa-miR-505-3p
- hsa-miR-518a-3p
- hsa-miR-527
- hsa-miR-544a
- hsa-miR-570-3p
- hsa-miR-616-3p
- hsa-miR-634
- hsa-miR-640
- hsa-miR-647
- hsa-miR-654-3p
- hsa-miR-670-5p

microRNA set: TMOD3
